Organism: Rattus norvegicus
Source: Gene Ontology annotations
Aspect: biological process
Evidence codes: IEP expression pattern

Genes annotated directly (1):
- Esr1 (estrogen receptor 1): involved in, IEP PMID:21471296

GO term: baculum development
The reproductive developmental process whose specific outcome is the progression of the baculum over time, from its formation to the mature structure.
Identifier: GO:1990375
Synonyms: os penis development; penile bone development; penis bone development
Parent terms: is a reproductive structure development; is a animal gross anatomical part developmental process
